APEX2 (Homo sapiens): relations recorded in curated interaction databases

APEX2 interacts with APBA2 (IntAct/BioGRID) [PMID 28514442, 31413325, 33961781]; APP (BioGRID) [PMID 21832049]; BTN2A1 (HPRD) [PMID 16189514]; CALCOCO2 (IntAct/BioGRID/HPRD) [PMID 16189514]; CCDC85B (IntAct/BioGRID/HPRD) [PMID 16189514]; COMMD4 (BioGRID) [PMID 35271311]; CTU2 (IntAct/BioGRID) [PMID 28514442]; CUL7 (IntAct/BioGRID) [PMID 28514442]; CUL9 (IntAct/BioGRID) [PMID 28514442, 31343991, 33961781]; DAPK1 (IntAct/BioGRID) [PMID 29513927]; DDB2 (IntAct/BioGRID) [PMID 28514442, 33961781]; DVL2 (BioGRID) [PMID 34299191]; EFEMP2 (IntAct/BioGRID/HPRD) [PMID 16189514]; ERLIN1 (IntAct/BioGRID) [PMID 30021884]; HOOK2 (IntAct/BioGRID/HPRD) [PMID 16189514]; HSP90AA1 (BioGRID) [PMID 35883419]; HSPA4 (BioGRID) [PMID 35883419]; LRRK2 (IntAct/BioGRID) [PMID 29513927]; MAD2L1 (BioGRID) [PMID 33961781]; MAP3K1 (BioGRID) [PMID 25260751]; MFHAS1 (IntAct/BioGRID) [PMID 29513927]; MKRN3 (IntAct/BioGRID) [PMID 32296183]; NEDD4L (BioGRID) [PMID 19953087]; NINL (IntAct/BioGRID) [PMID 16189514]; PCNA (BIND/IntAct/BioGRID/HPRD) [PMID 11376153, 26030842].
APEX2 interacts with PDE12 (BioGRID) [PMID 22939629]; PGR (HPRD) [PMID 12650714]; RETN (IntAct/BioGRID) [PMID 28514442, 33961781]; S100P (BioGRID) [PMID 33961781]; SIRT1 (IntAct/BioGRID) [PMID 28514442, 33961781]; TRAF2 (IntAct/BioGRID/HPRD) [PMID 16189514]; TRIM37 (IntAct/BioGRID/HPRD) [PMID 16189514]; TSHZ3 (IntAct/BioGRID) [PMID 32296183]; UBA1 (IntAct) [PMID 25260751]; UBE2N (IntAct) [PMID 25260751]; UBE2V1 (IntAct) [PMID 25260751]; WDR54 (IntAct/BioGRID) [PMID 28514442, 33961781].